GO term: establishment or maintenance of cytoskeleton polarity
Species: Candida tropicalis MYA-3404
Database: Gene Ontology annotations
Description: Any cellular process that results in the specification, formation or maintenance of polarized cytoskeletal structures.
Identifier: GO:0030952
Parent terms: is a cytoskeleton organization; is a establishment or maintenance of cell polarity
Child terms with annotated genes: establishment or maintenance of actin cytoskeleton polarity (1)
Aspect: biological process
Evidence codes: IEA electronic annotation

Genes annotated directly (1):
- SPA2 (Spa2p): acts upstream of or within, IEA

Further genes annotated to more specific terms (1):
- AGE3 (Age3p)
